Organism: Rattus norvegicus
Source: Reactome, Enrichment Map gene sets
Note: members projected from human orthologs

Genes (1):
Pitpnb

Pathway: PI and PC transport between ER and Golgi membranes
Identifier: R-RNO-1483196.1
